PAX1 (paired box 1)
Homo sapiens, ChEA3 tissue library, breast

Content: genes co-expressed with the factor in samples of this tissue

Co-expressed genes (300):
SLC14A2 ST8SIA5 RP1-76C18.1 MC2R CFAP92 CRYBB2P1 PDE12 LINC03042 ST18 CDH8 CYB5R5 NUBPL INO80C IQCF3 PCDHA4 POU2AF1 KCTD19 AGBL4 ADAMTSL3 RP11-209M4.1 DAND5 CFAP20DC FHAD1 KCNE1 GALR1
AC008072.1 PRAMEF1 CNBD2 PATE4 MCF2L2 AL023806.1 SH2D3A KLF1 AC013474.4 SPATA31D3 TOGARAM2 ATP10B SEPTIN7P2 RP1-217P22.2 XKR4 PBOV1 ACBD7 RP11-74M13.4 CSMD1 CACNB4 MYLK3 MIOX KSR2 C1QTNF9 RP11-307A17.2
KCNG4 FAM153B OR52X1P RDH16 FGF13 TPH2 SGO1P2 EFCAB3 DYNAP PGAM1P13 ATP5F1AP10 CT476828.20 RPLP0P2 STK33 SCN3B ADGRF2P TEX35 IZUMO1 CCDC90B NOS2P3 UNC80 GTF2IP7 ZNF321P C4orf36 MYOM3
GLIPR1L2 CHRNA2 NELL1 UBALD2 NOS1 IFT81 SLC26A8 CHP2 RP11-44F14.1 KIR3DX1 CTD-2192J16.17 ZNF585B IGHVII-20-3 NPHP1 CCT6B RNFT2 EPS15P1 SERTAD4BP FGGY LMNTD1 SALL4P7 ZKSCAN3 RP11-108N13.1 DNAI4 ZNF670-ZNF695
PRDM5 RP4-791K14.2 MAS1LP2 RP11-163O19.3 KLRD1 TCAF2 RAX GADL1 SHISA9 RP11-551L14.4 RP11-40B20.1 RP11-638L3.2 RPA2P1 POM121L12 RP11-484L7.2 ADAM7 CFAP69 OLA1P3 DUSP29 DACT3 SLC24A4 LSAMP RP5-1000K24.2 KANSL1L BORCS8
DEFB129 RARRES2P6 AC245015.1 RGR VN1R11P TMC2 RP11-281B1.2 CTD-2311M21.2 OR8S1 FAM86B1 IFNA22P FAM228B CDKL5 GAPDHP56 RP11-169L17.3 DRC11L RP11-565H13.3 CCDC125 CT476828.21 CT476828.5 CTB-162E12.1 RP11-564C4.4 RP13-238N7.2 RP13-60P5.2 MTND2P19
RP11-325K19.6 RPL7AP69 MTCO1P44 SLC4A5 COX6CP5 KCNJ6 GRAMD4P3 RP11-414H17.2 SMIM31 GUSBP10 PRAMEF2 AC138517.5 OR5B21 RP11-511B7.1 ZNF852 RP11-666A20.3 RP11-212J19.1 ROCK1P1 KYNUP3 RP11-455G16.1 OR7E94P KCTD15 BCRP6 IGKV3-25 SIX6
NPFFR1 RP3-435K13.1 OR4A48P MYLK4 RP11-124D2.7 RP11-111E14.2 MTO1 FAM201B HSPD1P15 TTC34 AP000593.6 CA5A ALG3P1 OR7E26P RP11-241M13.2 GUSBP6 EPPIN ZNF716 MTND1P27 TMEM266 AL136097.1 SRSF9P1 AIRE BUD31P2 RP3-445O10.1
RPS3AP30 IGKV2-26 CAPS2 CCDC169 HYAL4 VPS35L PGBD4P4 ONECUT3 AC007041.2 NMNAT1 DBIP1 RP1-232L24.1 HTN1 PPP5D1P DEFB125 EYS ZIM3 CDH7 LECT2 RP11-313I2.13 CTD-2319I12.3 CFAP97D1 LRRC57 PSMD7P1 EFCAB12
OCM RP11-432N13.2 EIF3EP2 FAM86MP NECAP1P1 RP11-641C17.3 UQCRHL COX6CP1 NDUFS6P1 CTB-78O21.1 C4BPB PLA2G3 SEC14L6 CFAP100 GSG1 RP11-646J21.7 AP006285.1 AP006285.2 MED28P4 MORF4L1P5 AC156455.2 PRKY AP002962.1 ZNF705A RP11-1021O19.2
OR8G7P FAM221A HOXA3 PNLIPRP1 RP11-688H10.1 LASP1NB RP11-111M22.2 AC008132.13 KRT25 NPAP1P3 LAMB4 AL121657.4 ZG16 POFUT3 CSTPP1 HERC2P4 KCNMB1 MTCO3P42 VSIG1 NUGGC CECR2 OR1N1 DPY19L2P2 C2orf81 MROH7
TNR TEDDM1 C6orf118 LINC02914 C4orf17 RP11-47I22.4 RP11-57B24.2 IGFL4 ZNF429 ERN1 PRTG MYT1L CCDC122 CYB5R4 FYB2 RPL21P103 FAM135B ATG4AP1 CMSS1 A4GNT RP11-175P19.2 ZNF791 CIBAR1P2 FAM169BP KCNV1
